Gene list: PMC9928584-41556 2022 1059 MOESM3 ESM.xlsx-Table 6-Supplementary Table 6 ETV6-repressed Genes Defined By dTAG At 6 Hours ETV6
Species: Homo sapiens
Database: Enrichr library Rummagene transcription factors
Study: PMC9928584
Set type: gene sets mined from supplementary tables of open-access papers
Resource: https://rummagene.com/

Genes (82):
- ACLY (ATP citrate lyase)
- ACTB (actin beta)
- ADAMTS1 (ADAM metallopeptidase with thrombospondin type 1 motif 1)
- ADGRA1 (adhesion G protein-coupled receptor A1)
- ADRB1 (adrenoceptor beta 1)
- APCDD1 (APC down-regulated 1)
- ATP2B4 (ATPase plasma membrane Ca2+ transporting 4)
- BASP1 (brain abundant membrane attached signal protein 1)
- BTG1 (BTG anti-proliferation factor 1)
- CARD6 (caspase recruitment domain family member 6)
- CAV1 (caveolin 1)
- CAV2 (caveolin 2)
- CDH11 (cadherin 11)
- CLDN1 (claudin 1)
- CRIM1 (cysteine rich transmembrane BMP regulator 1)
- CYP51A1 (cytochrome P450 family 51 subfamily A member 1)
- DDIT4 (DNA damage inducible transcript 4)
- DHCR24 (24-dehydrocholesterol reductase)
- DHCR7 (7-dehydrocholesterol reductase)
- DUSP26 (dual specificity phosphatase 26)
- DUSP6 (dual specificity phosphatase 6)
- EPHB4 (EPH receptor B4)
- ETV5 (ETS variant transcription factor 5)
- FAM107B (family with sequence similarity 107 member B)
- FAS (Fas cell surface death receptor)
- FASN (fatty acid synthase)
- FBN2 (fibrillin 2)
- FDFT1 (farnesyl-diphosphate farnesyltransferase 1)
- FLRT2 (fibronectin leucine rich transmembrane protein 2)
- FOXK1 (forkhead box K1)
- FSCN1 (fascin actin-bundling protein 1)
- FZD8 (frizzled class receptor 8)
- GARRE1 (granule associated Rac and RHOG effector 1)
- GLCE (glucuronic acid epimerase)
- GNA12 (G protein subunit alpha 12)
- GNB4 (G protein subunit beta 4)
- HMGCR (3-hydroxy-3-methylglutaryl-CoA reductase)
- HMGCS1 (3-hydroxy-3-methylglutaryl-CoA synthase 1)
- IDH1 (isocitrate dehydrogenase (NADP(+)) 1)
- INSIG1 (insulin induced gene 1)
- KCNE4 (potassium voltage-gated channel subfamily E regulatory subunit 4)
- LDLR (low density lipoprotein receptor)
- LGR4 (leucine rich repeat containing G protein-coupled receptor 4)
- LHFPL2 (LHFPL tetraspan subfamily member 2)
- LMO4 (LIM domain only 4)
- MIB1 (MIB E3 ubiquitin protein ligase 1)
- MID1IP1 (MID1 interacting protein 1)
- MSMO1 (methylsterol monooxygenase 1)
- MVK (mevalonate kinase)
- NR2F2 (nuclear receptor subfamily 2 group F member 2)
- PCSK9 (proprotein convertase subtilisin/kexin type 9)
- PIK3CG (phosphatidylinositol-4,5-bisphosphate 3-kinase catalytic subunit gamma)
- PPP1R18 (protein phosphatase 1 regulatory subunit 18)
- RHOB (ras homolog family member B)
- RUBCNL (rubicon like autophagy enhancer)
- RUNX3 (RUNX family transcription factor 3)
- SCD (stearoyl-CoA desaturase)
- SEMA5B (semaphorin 5B)
- SERINC5 (serine incorporator 5)
- SHISA6 (shisa family member 6)
- SHISAL1 (shisa like 1)
- SIRPA (signal regulatory protein alpha)
- SLC1A4 (solute carrier family 1 member 4)
- SLC1A5 (solute carrier family 1 member 5)
- SLC35F2 (solute carrier family 35 member F2)
- SLC4A4 (solute carrier family 4 member 4)
- SOX11 (SRY-box transcription factor 11)
- SP9 (Sp9 transcription factor)
- SQLE (squalene epoxidase)
- SREBF1 (sterol regulatory element binding transcription factor 1)
- SREBF2 (sterol regulatory element binding transcription factor 2)
- ST6GAL1 (ST6 beta-galactoside alpha-2,6-sialyltransferase 1)
- STAMBPL1 (STAM binding protein like 1)
- TFAP2B (transcription factor AP-2 beta)
- TICRR (TOPBP1 interacting checkpoint and replication regulator)
- TOX2 (TOX high mobility group box family member 2)
- TRIB1 (tribbles pseudokinase 1)
- TRIM2 (tripartite motif containing 2)
- TUBA1A (tubulin alpha 1a)
- TWIST1 (twist family bHLH transcription factor 1)
- VEGFA (vascular endothelial growth factor A)
- WDR47 (WD repeat domain 47)
